Organism: Homo sapiens
Source: Probes & Drugs

Targets (10):
- CYP1A2 (cytochrome P450 family 1 subfamily A member 2): biochemical pActivity 5.5
- CYP2C19 (cytochrome P450 family 2 subfamily C member 19): biochemical pActivity 5.8
- CYP2C9 (cytochrome P450 family 2 subfamily C member 9): biochemical pActivity 5.7
- CYP2D6 (cytochrome P450 family 2 subfamily D member 6 (gene/pseudogene)): biochemical pActivity 5.5
- CYP3A4 (cytochrome P450 family 3 subfamily A member 4): biochemical pActivity 6.5
- GLI1 (GLI family zinc finger 1): cellular pActivity 5.3
- GLI2 (GLI family zinc finger 2): cellular pActivity 5.3
- KDM4E (lysine demethylase 4E): biochemical pActivity 4.6
- MAPT (microtubule associated protein tau): biochemical pActivity 5.0
- SHH (sonic hedgehog signaling molecule): cellular pActivity 5.3

Compound: GANT 58
